Organism: Homo sapiens
Source: miEAA, miRBase Seed family mature

microRNAs (2):
- hsa-miR-5009-5p
- hsa-miR-8058

microRNA set: UGGACUU
